# Dref (DNA replication-related element factor) (part 2 of 3)

Organism: Drosophila melanogaster
Source: GTRD 18.06
Method: at least one ChIP-seq meta-cluster of the factor in the promoter, -1000 to +100 bp from the transcription start site

Bound genes, continued:
Elovl7, GABA-B-R3, CG6966, lncRNA:CR43617, Obp83g, CG34193, CG15525, DCP1, tRNA:Pro-TGG-1-4, Gr28b, CG33017, FBgn0086082, alpha-Est1, CG13123, Glyat, Nap1, Abl, tRNA:Phe-GAA-1-6, NLaz, Desat2, Naa15-16, Srrm1, Pi4KIIalpha, sturkopf, Acsx2,
glo, CG42526, PIG-V, HIPP1, Adhr, Not10, lncRNA:CR44829, lncRNA:CR44464, rtet, CG12290, tum, asRNA:CR44996, RasGAP1, lncRNA:CR46108, B4, pAbp, mei-P22, Rab40, ktub, CG15747, CG33090, Ptth, CG2747, Paip1, babo,
lncRNA:CR45809, CG10254, CG11828, Drsl1, CG15615, ssp7, Gsc, CSN1b, Afti, CG42245, CycB3, Neos, homer, Rpp14b, CG31103, MYPT-75D, CG13928, lncRNA:CR45517, Vps16A, cl, Dh31, CG8675, egl, shot, ACXD,
CG31041, bru3, ova, baz, betaCOP, CG13742, Rsph1, Gapvd1, snoRNA:Psi28S-3385b, Rho1, CG12194, Lap1, CG33695, Hakai, Mi-2, cort, asRNA:CR44911, SamDC, BtbVII, GramD1B, GATAe, CG4101, Lrp4, CG31278, Chd3,
inaE, tRNA:Lys-CTT-1-3, CG30471, HPS4, EndoGI, CheA56a, CG43428, THADA, Ggamma30A, CG17078, CG42307, CG30222, CG11964, Mvl, CG31915, CG9427, Ugt302K1, Sdhaf3, Sumo, pzg, Pp2C1, Rpn3, RpS21, Acyp2, CG13160,
CG14505, RtGEF, wake, mor, CG9849, CG7059, CG3065, p24-1, Nup133, Pur-alpha, tRNA:Glu-CTC-3-2, Nab2, ttv, CG43103, AGO2, f-cup, Art8, gukh, mRRF2, Cont, FBgn0086081, Nacalpha, Ntmt, Snapin, Polr3I,
Tsp3A, ppl, CG33679, CG8531, CG2681, cyr, lncRNA:CR45436, hpo, T48, CR14798, CG4984, CG3430, asRNA:CR45202, ATPsynO, lncRNA:CR46217, Cftr, CG13151, CG5043, kmr, lncRNA:CR45480, eIF4G2, CG45060, CG10973, Cln7, CG42592,
spaw, Kdm2, kon, CG9067, Gr9a, Arfip, tub, betaNACtes6, CG6791, Cul3, PPP1R15, CG15731, CIAPIN1, Adk2, CG12464, Mccc2, Cyp28d1, Eglp2, Gpat4, lncRNA:CR44281, t-Grip84, Isha, CG8066, Acp53C14a, Cyp6a20,
Lst, ham, twin, Alg11, lncRNA:TS2, lva, Chi, CG31917, rux, Polr2M, dy, Vps33B, Tis11, CG11975, Ssk, CG4970, Uxt, FBgn0265434, Yod1, dco, Prosalpha4T1, CG9328, CG7694, SAK, wg,
Sgt1, CG11882, RpL38, Kpc1, RecQ4, CG17266, PpD3, CR42548, lncRNA:CR46080, CG12078, ArfGAP3, tRNA:Ala-TGC-1-1, CG9150, CG12341, mbm, CG7739, tsh, gudu, CG1513, CG33700, CG4744, Galt, CG42264, CG14153, crq,
CG2129, wol, CG44435, mTor, Noc2, CG17385, nonA-l, CG14220, fs(1)K10, lncRNA:CR45732, AP-2alpha, Mtpbeta, asRNA:CR45257, CR44383, RpL37A, nop5, retm, tRNA:Pro-TGG-1-5, asRNA:CR45955, Tim10, asRNA:CR46012, r-cup, CG33170, CG11658, CG18130,
CG1275, CG1647, PGS1, lncRNA:CR43151, scpr-C, CG5112, lncRNA:CR42746, CG13096, CG2614, lncRNA:CR44985, CG8661, Sym, wrd, CG18170, CG5104, CG34312, MFS10, bsk, Cyt-c1, rdgA, GLaz, mars, CG1236, Syx7, CG17721,
eIF1, beag, CG33664, CG8173, CG6421, CG33493, Coa7, CG13933, CG6299, spas, su(sable), CG8461, oys, lncRNA:CR43651, CG14710, Kdm5, Pbp49, CG2126, CG8925, La, CaBP1, bdl, CG17271, mRpL12, CG31776,
CG18428, CG34033, Rab2, tex, Dolk, asRNA:CR44030, fwe, Rrp5, rhi, twz, CG34408, CG10958, Grp170, lncRNA:CR43830, GAA1, Kap-alpha3, mir-995, MetRS, mxc, Indy, flfl, Mob2, lncRNA:CR45708, VGAT, Lrpprc2,
CG8281, RpL11, CG1486, Atg5, Tsc1, REPTOR, CG33969, CG8745, CG8516, CG10175, Fkbp12, Cht10, GatB, CG11095, CG14269, CG2909, Ak6, Pak3, CG15445, CG1636, Haspin, l(3)mbt, CG31751, Tango6, mask,
dgo, Etl1, kuz, CG13609, CG11374, CG18259, CG4239, mir-986, CG7544, Pgant1, Ilk, Trmt61, CG5435, lncRNA:CR45177, Mgtor, CG15356, rush, CG1492, Wdr92, Alp11, Pp2A-29B, CG2641, CG1105, Leash, Syx18,
Tpr2, mir-9383, Hr51, Cyp1, Mrp4, eag, pyr, CG31886, Ir60f, CG9932, CG11110, spn-A, geminin, Tom40, CG31548, Pp4-19C, CG2931, Gorab, RnrS, Apl, Gagr, CG33155, CG42504, CG11961, CG6931,
CG2218, CG1265, CG6340, ncd, CG43338, Cap-H2, Ir93a, san, CG31211, CG32651, Zir, GstD11, Ppa, CG32817, COX7CL, CG9107, Vps28, Dad, lncRNA:CR45554, Grip91, CG10947, P5cr, CG12998, CG42671, fax,
asRNA:CR46029, RNaseMRP:RNA, CG15459, CG6230, CheB42c, shakB, CR43142, lncRNA:CR44782, Chrac-16, ctrip, beat-Ic, lncRNA:CR45568, CG15861, trc, CG13501, Taf6, Proc-R, lncRNA:CR43607, Synj, Snm1, CG8841, ACC, CG33263, tRNA:Phe-GAA-1-4, TTLL12,
CG11583, svp, CG1631, snoRNA:Psi28S-2626, asRNA:CR44599, tRNA:Pro-AGG-1-5, CR44003, CG5823, CG42832, nonC, CG31626, Cks30A, Paf-AHalpha, Mst85C, pcs, FBgn0028519, CG4360, CG31898, CG12112, eRF1, Alg2, CG4645, grau, CG4612, mir-4918,
CG13955, CG13998, CG3457, TRAM, Ssu72, CG42374, CG33981, Lint-1, CG32313, Nt5b, mthl9, CG3740, CG13751, CG13876, mir-34, CG15160, lncRNA:CR45321, FBgn0265190, side-II, CG7881, brun, Oseg1, spz5, CG4610, CG2147,
CG14125, LBR, CG43759, FBgn0259700, Imp, CG5174, SmE, hang, CG5196, pr, CG7523, Epp, Asciz, lncRNA:CR43387, Dad1, Lk6, tRNA:Ala-AGC-2-8, Pfdn6, ocn, CG10804, CG11714, fz, btz, Nnf1a, Mocs2B,
RpS26, CG6833, Vps13B, lncRNA:CR43453, Sld5, CG34179, Atg17, CG14154, CG13692, Pdp1, noc, mdu, PolI, tRNA:Ser-TGA-1-1, RpL32, CG14230, nebu, Trap1, CG8176, Pvr, CG5715, tRNA:Lys-CTT-1-10, Lon, CG8034, Cngl,
HP4, CG5276, grp, CG14490, Sec3, asRNA:CR45712, lncRNA:CR45453, CG43845, su(f), fab1, Prestin, lncRNA:CR45409, CG3436, Liprin-alpha, lncRNA:CR44075, sowah, CG15916, Ak2, CG2938, Sec8, Ent2, RpL14, Fkbp59, CG9106, CG2811,
Txl, Acp24A4, CG4914, SelR, CG42673, daed, lncRNA:CR45216, ey, Cpr62Ba, mRNA-cap, Su(z)2, CG3337, Ric, CG4951, Sps1, CG9426, CG1690, CG3225, CG6873, CG30427, rig, CG5674, CG17707, beta4GalNAcTB, Nipsnap,
Drp1, pod1, His1:CG33801, SNF4Agamma, asRNA:CR45371, Rab39, wmd, snoRNA:Psi18S-996, CG34039, bam, asRNA:CR43981, nanos, Pde11, Cfp1, CG32436, Vamp7, lncRNA:CR45483, CR43364, fs(1)N, CG33111, Pi3K92E, His3.3B, eEF5, Asx, p38a,
Noc3, Dnz1, Saf-B, CG8839, CG11686, mRpL19, Tcs4, CG3061, Ir60e, lncRNA:CR45876, MSBP, Prosbeta6, ths, Cdk8, ZnT49B, MED14, GstE12, Tmlh, RhoGAP92B, rdgBbeta, CG10560, pre-mod(mdg4)-T, CG14014, IA-2, dnc,
CG34345, CG7275, COX5A, Uba1, Ranbp16, tra2, CG10383, snoRNA:Psi28S-3327a, CG4199, l(3)L1231, CG42828, cindr, Rad51D, snoRNA:hts-a, Cyp304a1, CG43895, Ilp5, Hs3st-B, ovo, eIF3f1, CG32440, CG9257, ptc, eIF4E1, CG31678,
alpha4GT1, CG8191, CG32706, Cep97, CG18528, Ilp8, Smyd4-2, Alg3, FBgn0035987, lncRNA:CR43337, Sam-S, CG11596, gammaSnap2, bel, CG11857, tara, CG33298, Nct, mute, angel, CG42260, lncRNA:CR44414, Mnt, mRpL54, nbs,
CG7182, CG32809, ATPsynC, Khc, ArfGAP1, CG13002, Moe, car, CG11030, CG2818, CG5001, Papst2, tapas, spg, Hipk, PIG-N, snoRNA:SC35-a, l(3)05822, mRpS16, MED17, CG30271, RpL31, CG6441, Set2, CG4678,
CG8861, CG15760, FAM21, ERp44, tRNA:Gly-GCC-1-7, tRNA:Ile-AAT-1-3, snoRNA:Dek-a, Aatf, Alp1, CG3021, CNMa, Cpr47Ef, Ada3, CG14341, CG8366, TrpRS, CG46311, ldbr, CG3732, ohgt, Argp, CG42340, w, Ubc6, Vdup1,
CG7384, Lgr1, CG14907, FBgn0086052, Polr2C, Eb1, Hydr1, Ciao1, CG11674, lncRNA:CR44493, CG4022, Trpm, CG43191, Hml, CG7382, sick, PICK1, CG14130, VepD, CG42674, CG17047, DCTN1-p150, CG32700, AstA-R2, Myd88,
Chrac-14, dsb, Rhp, asRNA:CR45001, CG46307, robo1, His-Psi:CR33805, Usp16-45, CG1317, lncRNA:CR45215, ClpX, CG9003, Pfdn4, tRNA:Glu-TTC-1-2, Dhc98D, MtnA, CCT8, CG9837, CG14408, CG42724, CG7728, Exo70, CG17105, CG7509, lin-52,
Shmt, CG14400, Mo25, VhaAC39-2, snoRNA:Me28S-A1322, dup, CG3632, FBgn0036999, Taf10, FBgn0086073, pan, ox, MED26, lncRNA:CR43900, AlkB, lncRNA:CR44536, snoRNA:Me28S-A774b, asRNA:CR44238, Mcm6, CG10339, inv, ninaB, CG9008, ATPsynG, CG15601,
lncRNA:CR44283, Obp58d, CG8389, CG17574, Seipin, CCHa2, PGAP3, Hexo2, CG1951, Cap-G, CG18418, sbr, Grip128, Ufl1, Ctu2, eIF2Bbeta, OS9, CG3149, Sry-alpha, Nup37, CG10089, CG15279, FBgn0031821, Gk1, MP1,
poe, CCHa1, bbx, lncRNA:CR43985, asRNA:CR42254, CG8785, tRNA:iMet-CAT-1-1, Jupiter, lncRNA:CR44517, ca, Pcmt, gzl, Cirl, Obp93a, CG5235, CG12182, CG6984, CG9231, twr, frtz, CG13999, tRNA:Val-TAC-1-2, CG32645, CG12783, Alg14,
FBgn0021818, smog, Rilpl, mms4, TfIIEalpha, CG11123, Cbl, Ppcdc, mRpL18, mus101, Nnp-1, Men, CG5065, lncRNA:CR45677, CG10600, Fs(2)Ket, GstE13, Nadk1b, Alg13, Arpc4, Gpdh1, CG5805, sug, tRNA:Ala-AGC-2-1, ATPsynD,
CG33920, CG9522, Alp9, asRNA:CR31429, Kif3C, Phlpp, CG12926, Uba3, CG34256, CG15814, rho-6, CenB1A, Trf4-2, Nrx-IV, snoRNA:Psi28S-2648, mthl1, CG10803, wgn, CG15118, myd, SMC1, CG10738, CG44838, myo, CG32813,
CG15019, CG32264, Hsp23, Glut1, stil, CG33299, Tep1, FASN2, lncRNA:CR42549, lncRNA:CR45472, Atg6, Ufsp2, lncRNA:CR45583, Trf, N, CG1309, lncRNA:CR45169, CG15236, asRNA:CR44969, CG31368, Dh44, lncRNA:CR44322, SCCRO3, CG14545, CG2906,
Ocrl, pcm, Setx, CG3594, AGBE, CysRS, Gar1, CG15914, Prp40, Ugt36F1, ric8a, MBD-R2, Gdh, CG17193, sim, CG4294, CG31221, Glut3, Parg, ghi, CG4004, Lmx1a, Naa40, osa, CG4119,
a10, stau, mir-9377, CG42813, LS2, snoRNA:185, Sdb, bwa, CG10035, ph-p, AnxB11, lncRNA:CR45298, Rtnl2, Atg12, Smurf, Mur18B, CG34244, CG2247, Cpr76Bc, CG6724, CG8149, Psc, CG3961, jim, SCCRO,
Trs33, Eno, scaf, sev, Pgi, nvy, TBC1d7, tRNA:Trp-CCA-2-4, lncRNA:CR44470, CG1738, CG13085, Patr-1, sncRNA:649, CG5021, Ssadh, mrt, E(var)3-9, lncRNA:CR44127, FBgn0052226, CG12219, CG31064, qkr54B, ND-B14.5AL, Fnta, CG43935,
CG14036, btn, lncRNA:CR44933, CG32473, CG11456, lmgB, ProRS-m, Start1, lncRNA:CR45031, CG42371, tsr, Fas2, Bap170, snRNA:U1:95Cb, DAAM, chm, Cap-D3, Spn43Ab, eIF4EHP, sli, mahj, CG13627, lncRNA:CR45625, bic, Past1,
hdm, CG32694, Srp9, U2af50, CG32756, CG43163, shg, cype, CG3104, lncRNA:CR44082, CG31122, rhea, Rpt3R, Cpr47Ea, C3G, EMC1, Or67b, CG12523, FBgn0261381, CG43116, Mtap, fry, Sar1, CG15099, lncRNA:CR44066,
CG44286, Hcs, Abcd3, CG12698, spdi, CG14434, lncRNA:CR45547, CG1695, Naxd, CG9626, CG32812, prc, Tep3, CG9674, beta4GalT7, CG7781, Prosbeta2R2, Pfk, mat, CG44532, Brr2, levy, cyp33, CG4511, CG30156,
CG32485, gfzf, sqh, Dpp10, Atg7, CG5381, peng, Tmem214, Mettl4, Sirup, lncRNA:CR45973, CG32170, Cln3, ct, Cnb, Dgkepsilon, Cerk, Sec61beta, sano, CG1965, CG9313, tei, Rbbp5, corolla, Lpin,
Flad1, lncRNA:CR44733, eIF2A, feo, CG3328, CHMP2B, Phf7, ScpX, hmw, prg, SREBP, CG18628, CG8407, lncRNA:CR43794, CG2059, CG9737, Xe7, gdl, lncRNA:roX2, Tig, asRNA:CR44114, ken, Arf6, Bap55, Cdc50,
CG12766, Df31, ato, Ncoa6, Vm34Ca, Kpc2, Roc2, CG14079, Sec22, Mrtf, Eig71Eb, Ggt-1, ND-B12, Npc1a, nemy, snRNA:U1:21D, CG7900, Vha68-1, Gyf, Mgat4a, shi, CG32832, snoRNA:Me28S-A3407a, Trpgamma, Nlg2,
Shc, cue, Gnptab, FucTA, JMJD7, SCAR, Mnat9, CG13454, Prosbeta3, Tbc1d22, CG5149, PKD, lncRNA:CR44965, Srp14, CG34248, Tsp47F, Es2, CG42748, CG33342, IntS12, sage, CG32284, Ugt316A1, tRNA:Pro-TGG-1-2, Alh,
SmB, CG12499, CG10428, Mcm10, Ski6, tRNA:Leu-TAG-1-2, Usp15-31, CG10927, muskelin, CG13841, lncRNA:CR43417, CR41571, CG8195, niki, Cand1, fz4, lncRNA:CR44942, CG11664, l(2)05714, kay, Tfb4, MFS18, CG11044, Dgat2, Cyt-c-p,
FBgn0058178, HmgZ, Cys, glu, NtR, mago, lncRNA:CR43685, Git, kn, Top1, Fancl, slpr, snoRNA:Or-CD11c, lncRNA:CR44814, rictor, CG3847, lncRNA:CR43604, Calr, Ice2, Zcchc7, EMRE, mthl2, Ubr1, asRNA:CR45969, GCS2beta,
UQCR-14, CG10232, rho, CG12848, CG8778, CG5885, Vang, Caf1-180, CG44000, prtp, sesB, lncRNA:CR45915, l(3)73Ah, lncRNA:CR45284, CG5886, CG42827, Hmbs, Mms19, TfIIS, CG1575, lqfR, FBgn0027885, vlc, CG15308, asRNA:CR43429,
snoRNA:Me18S-A469, Prp3, CG14246, nmd, Polr1A, CG42560, CG13369, Task6, RhoGAP71E, deltaCOP, CG6470, CG3434, CCT4, kst, CkIIalpha, CG32106, RpS19a, Sk2, CG15676, siz, Rab19, Pgk, Nup93-2, Iswi, GlcAT-S,
CG6761, FBgn0033465, twit, chrb, Zmynd8, NimC2, Csp, CG43074, zfh2, snoRNA:Psi18S-920, CG12107, mRF1, Mrgn1, CG5199, Torsin, asRNA:CR44806, Rcd4, pre-mod(mdg4)-N, Hk, CG1824, Ibf1, Vhl, CG7745, CG14285, PolE2,
Gr59e, CG13484, mRpL49, CG4669, CG11122, Kcmf1, Pdk1, Septin1, CG7272, CG9114, HisCl1, CG31075, RpL23, NaPi-III, lncRNA:CR45221, CG15221, mip120, lncRNA:CR45040, Aptx, tRNA:Leu-CAA-2-1, Polr2I, Nrx-1, CG34307, CG7737, CG30122,
E(Pc), CG45086, slmb, ball, pre-mod(mdg4)-K, CG13078, CG13067, Ir7d, Pkg21D, Cyp6v1, Nhe2, Nca, Pdss2, mRpL22, CG17777, CG14805, stac, CG34288, Gr43a, RpL18, lncRNA:CR44579, arm, CG4553, mio, MFS9,
CG40045, CG8641, CG5828, CG33632, Nin, TTLL6B, Dif, PIG-C, CG31735, CG14257, asRNA:CR44381, Prp39, tRNA:Val-CAC-2-4, l(2)37Bb, CG18765, icln, CG13784, mib2, Baldspot, drl, CG4928, CG10019, asRNA:CR44386, Ets21C, Blos4,
Nph, sbb, CG14013, CG11134, Gr63a, rumi, Hus1-like, zpg, CG2260, vri, CG30281, CG11279, CG11170, Nf1, chb, CG7378, CG16799, CG3408, Fkbp39, Clp, CG13653, CCT2, sncRNA:204, Tctp, FER,
Mpp6, Fit2, fy, CG9030, fwd, Polr3B, mth, CG10914, Claspin, CG12702, pnt, FBgn0031163, lncRNA:CR45883, Mal-A4, asRNA:CR44047, CG13970, ana3, RhoGAP1A, Srp68, Agps, CG7131, CG4972, CG10949, Rab8, ebo,
SLIRP1, Golgin245, Fer1HCH, ArgRS, NKCC, GCC185, lic, Rpp14a, Gnpat, CG4995, lncRNA:CR44612, CG30058, CG14644, cwo, Edem1, Ipp, CG31370, mge, RhoGAP18B, esc, CG10651, CG14711, pre-mod(mdg4)-G, PIG-G, Cda5,
Syp, GstT1, CG42337, Rsph4a, lncRNA:CR44784, kin17, CG13810, Rap1, CG42362, hfp, CG44812, Adss, Mvk, CG7227, FBgn0039177, CG34429, Ugt49B2, mEFG1, mir-4980, CG33203, CG18659, sol, Acp65Aa, en, SecS,
Tom7, Sur-8, vih, CG11403, emp, Pmvk, Mes2, mus304, wit, CG3909, mgr, eff, lncRNA:CR44078, CG6845, lncRNA:CR43717, mmy, CG9896, ppk24, Ugt317A1, Vps15, Irbp18, eve, Sgs1, CG43209, Nup188,
Cow, CG7115, pippin, Svil, FBgn0285962, fiz, Elys, ATPsynepsilonL, Rip11, CG11839, TppII, HemK1, CG6144, l(2)gd1, CG6928, bb8, qkr58E-3, BORCS6, bur, CG9281, Tab2, tRNA:Tyr-GTA-1-4, FBgn0086040, CG31126, Nmdar1,
spir, CG14966, Ipk2, kune, Flacc, snRNA:U4:39B, PolA1, B-H2, CG14974, PolE4, UQCR-6.4L, CG5114, CG5390, Set, CG13531, lncRNA:CR45328, vtd, CG14667, CG31493, AsnS, Pura, Task7, CG17841, Zif, lncRNA:CR45404,
nuf, scf, Gr5a, CG13148, Vm26Ab, Syx13, CG16888, lncRNA:CR42861, CG13086, lncRNA:CR44520, qm, Mdh2, CG14100, shrb, frj, COX6B, CG32006, Hira, Pop5, Snx6, CG14441, hoe1, Drsl6, mre11, CG17207,
dbr, TwdlM, CG15514, CG14270, CG4911, KLHL18, THG, Brd8, CG43190, Flo1, elm, CG3817, Gclc, Tet, Dyro, Phf5a, mRpS18C, snoRNA:Me28S-A774a, CG15443, FBgn0037010, CG4887, Gad1, Frl, Rtc1, SCAP,
CG11951, stj, mbt, Vps52, Lrr47, CG2246, CG17660, CG9445, CG43203, CYLD, CG14826, eyg, Mpc1, sra, CG33474, RpS27, CG7326, mspo, yuri, SP2353, CG30015, Nufip, CG46335, CG10587, CG3402,
lncRNA:CR43174, Prx5, CG10336, CG32195, CG8306, GC1, Mtp, CG9705, PpV, asRNA:CR44962, CG40228, CG10616, l(3)76BDm, Alms1a, CG40198, Sln, fest, tweek, Rpn9, Vha68-3, Lamtor3, CG14050, asRNA:CR45874, lncRNA:CR43166, MED25,
asRNA:CR46194, lncRNA:CR45540, CG1677, ago, Ziz, Dop1R1, fzr, CG15650, Lis-1, Cipc, CG17648, asRNA:CR45481, CG1582, CG32811, aus, CG10713, Psn, CG12659, Mhcl, Inos, CG6310, mir-982, Sesn, p, lncRNA:CR44444,
CG32095, Wdr82, asRNA:CR42871, Mob4, lncRNA:CR45916, CG32944, lncRNA:CR44571, mRpL2, CG44406, Pex14, AgmNAT, CG43316, CG4822, CG1142, Sox15, CG5250, CG14210, CG14683, CG13062, Dic1, tgo, udt, Tpi, Chro, Acbp1,
Fib, Nup35, Smn, Lamtor1, nclb, lncRNA:CR44905, CG12728, mTerf5, CG1662, da, byn, Mlc-c, ATPCL, Pde9, CG31957, CG13896, Pk34A, woc, CG14292, dos, Mfap1, Gr64f, Ufd1, mud, lncRNA:roX1,
E(spl)mdelta-HLH, CG16753, Obp99b, Ptp61F, asRNA:CR45929, ckn, Rab3-GAP, CG43188, CG11555, CG30383, mir-303, lncRNA:CR43234, sei, IFT43, ttm2, DIP2, Gyc89Da, CG15120, gcl, CG5126, Brca2, msl-3, lncRNA:CR45282, Rbfox1, CG1368,
InR, Prp6, ast, Ip6k, Mical, CG4390, lncRNA:CR45532, mdy, Prat2, Cyp9f3, tai, lncRNA:CR42839, fws, CG5539, CG33339, CG3631, TTLL15, PRAS40, CG5273, Gs1, Poc1, mRpL36, Mtk, Spn42Dd, tRNA:Ala-CGC-1-3,
sprt, Actbeta, Ulp1, Secp43, CG7772, lncRNA:CR45615, CG12541, mrva, Cyt-b5-r, Snap24, Cdep, Tailor, Tom20, CG15824, PolZ1, Arl2, CG17068, CG4968, lectin-46Cb, Calx, Ythdc1, Aladin, Pten, CG15260, trbd,
asRNA:CR45686, Slip1, MED7, Pgant4, jar, snoRNA:Me28S-A2113, CG5946, asRNA:CR45806, CG5938, IleRS, CG1273, CG5024, bai, Got1, CG3655, nesd, CG34015, Rbf, CG3640, Kdm3, lncRNA:CR44831, mah, CG3040, hrg, Acsx1R,
Pcf11, lncRNA:CR42719, CG11927, CG17928, tRNA:Ser-AGA-3-1, hyx, CG7556, CG17294, lncRNA:CR44302, Roe1, CR45716, CG12010, mRpL41, CG6006, CG14893, Kap-alpha1, Nurf-38, CG9919, CG7101, CG12547, CG10435, Pus10, mir-11, Mps1, CG13603,
santa-maria, IP3K1, CG8042, Nmt, CG14609, lncRNA:CR45632, lncRNA:CR45627, CG11414, CG5359, Rca1, AsnRS, snRNA:U2:34ABb, lncRNA:CR45906, dom, CG14968, qtc, CG34376, ush, Eaat1, Tim9a, CG11807, IntS10, P5cr-2, GlyT, Nepl12,
lncRNA:CR45029, SIDL, Mau2, tkv, ATP6AP2, CG3626, Ptp52F, Nup153, Rbp1, Nup358, Rev1, asRNA:CR43916, Gr61a, mRpS25, Pect, fat-spondin, mei-9, l(1)G0289, robl37BC, CG32086, Rga, CG15465, NANS, Trf4, upd2,
csw, CG31522, CG13392, FBXO11, CTCF, CG10139, CG17380, Sas-6, CG15628, CG17601, Fadd, CG30047, Myo10A, ATPsynbeta, MED10, Actn, CG32263, Oatp74D, Papss, CG15930, Dscam3, CG5439, snoRNA:Psi28S-2149, S, Ten-m,
CG31125, CG8197, CG17683, Nle, RpL12, Cog1, pnut, COX7A, CG31882, Nprl3, CG17249, CG11608, CG6294, CG2656, phtm, MEP-1, asRNA:CR46038, Alas, CG6830, CG3902, rtv, CG33137, Zaf1, FBgn0261353, lbk,
lncRNA:CR45289, wkd, bif, fidipidine, CadN, asRNA:CR43426, Jheh2, Nhe1, CG8089, GstO2, pen-2, kz, brk, defl, CG10286, CG32107, Eip63E, CG10041, NK7.1, grsm, arx, BCL7-like, asRNA:CR43786, CG31510, asRNA:CR46128,
Idh, galectin, Hsp83, ana, snRNA:U5:63BC, Gclm, Lime, CG9902, cora, Snoo, CG12237, CG17991, Rel, lncRNA:CR44208, CG45676, Nse4, CG2493, CG10444, lncRNA:CR43148, FBgn0263039, asRNA:CR45928, Sol1, PGRP-SC2, asRNA:CR44275, if,
Nadsyn, CG5004, CG11475, lncRNA:CR45508, AOX2, CG4630, TAF1C-like, ATP7, CG33259, eIF2Bepsilon, snoRNA:Me28S-G3255a, wap, Top3alpha, lncRNA:CR46120, CG13430, CNMaR, lilli, CG17612, asRNA:CR45042, CG4853, Non3, Orcokinin, heca, CG9515, CG11698,
lncRNA:CR44400, Oatp58Dc, CG1943, cos, snoRNA:Psi18S-525h, Prps, CG6685, lncRNA:CR46257, Vkor, CG31301, CG13551, aft, Sec24AB, Tpt, CG8026, rho-7, CG30349, spin, lncRNA:CR44180, lncRNA:CR43995, Rab27, CG8635, CG9839, CG44038, lncRNA:CR44513,
Gen, TM4SF, rump, Pc, Boh2, Dpit47, tRNA:Glu-CTC-3-1, Pex19, asRNA:CR45343, lncRNA:CR46079, FBgn0003328, Meltrin, jumu, CG14618, MFS14, tRNA:Leu-CAA-2-3, CG34396, CG12477, CG8765, CG9500, dgt4, CG12170, CG33453, tRNA:Tyr-GTA-1-8, cu,
Rat1, CG3558, CG14803, Rph, CG42326, GluRIIE, SkpA, Caf1-55, CG13599, Smyd4-1, CG15043, Cubn2, CG30460, CG5033, CG14070, Droj2, Fancm, CG34195, Usp1, l(1)10Bb, CG11617, asRNA:CR45798, tap, dlt, CG10969,
CSN4, bora, vir, lncRNA:CR44284, RNASEK, lncRNA:CR43644, kek4, CG8468, Smug, RfC3, CG32163, lncRNA:CR43627, CG12963, bc10, hgo, CG3198, Ccz1, CG31908, fs(1)h, CG8321, klar, CG14186, RpLP0, Syt14, Pxd,
fln, CG42542, hebe, Fmr1, Hsp70Ba, fliI, CG43922, vls, Hsc20, CG31955, Cpr92F, GstD1, spen, CG11977, asRNA:CR44897, lncRNA:CR44541, p47, tRNA:Ala-CGC-1-2, CG10809, CG7016, CG8379, CG3735, Ttc7, gw, CG14053,
crp, Smyd5, CG5916, CG3918, dod, CG45218, scaf6, Rb97D, CG30022, CG1354, SMC2, tud, SelT, asl, asRNA:CR45131, CG15695, Sgt, CG10340, Tep4, snoRNA:291, Su(H), grn, RASSF8, CG13564, ppk27,
Rgk2, prd, Map60, CHKov1, Sfmbt, CG14223, RpL41, CG10466, CG10348, GlnRS, meigo, cib, RecQ5, Bin1, CG3638, RpL39, SrpRalpha, fu, M6, Hgsnat, CG9581, CG12133, wfs1, CG10283, lncRNA:CR44178,
CG46318, Gtpx, Sptz, sqd, RpS28b, nompA, Ccs, CG30158, CG18335, asRNA:CR45149, FBgn0029082, CG5274, jvl, U2A, Patj, CG9171, lncRNA:CR42794, Ndc1, CG31523, CG10332, Hinfp, how, CG14195, CG7453, Spindly,
Su(var)3-7, CG15717, CG43776, tRNA:Gly-GCC-1-5, CG33306, CG13579, dhd, Mccc1, CAHbeta, CG6066, CG7963, wuho, Tim8, l(3)07882, sky, CG30487, ph-d, msn, abs, lncRNA:CR44707, tRNA:iMet-CAT-1-2, TAF1B, CG10576, CG14606, egr,
Tsen54, CG32708, lncRNA:CR45201, CG1847, inc, PNKP, CG4440, alpha-Man-Ib, Pi4KIIIalpha, CG1544, CG7798, Polr3E, Rbf2, eIF2Bdelta, Fbxl7, ImpE2, Kap3, CG8079, Polr2L, tRNA:Lys-CTT-1-12, asp, Or71a, CG1316, ytr, CG3634,
asRNA:CR46089, CG42733, Uros1, lncRNA:CR45702, spz6, Efr, CG13365, gish, Mks1, CG17959, Dlip2, CG13560, CG12241, ced-6, CG3698, Ets96B, Ranbp21, CG4537, omd, CG43742, CG11164, lncRNA:CR45422, CG10680, Rubicon, Tmem63,
Stt3B, CG12768, koi, RpL21, FBgn0033981, Ada, pck, htk, Gapdh2, Mesh1, CG10395, CG13698, Blos2, CG31457, lncRNA:CR44526, snoRNA:Or-CD11b, lncRNA:CR44895, FBgn0035707, RpS13, Vps39, Snx27, Smg6, Argk2, CG42815, Mst89B,
Syx17, FANCI, Kebab, Cam, CG3223, Ufsp1, Sply, CG17776, CG30289, CG7518, AspRS, Mur11Da, Gp93, CG10311, fabp, ArgRS-m, CG46339, egh, CG8726, CG3529, Fitm, CG8892, CG12065, mir-ban, lncRNA:CR44419,
Fam92, Oda, Gbs-76A, morgue, Atg13, slim, Zasp66, Rme-8, CG9812, TwdlY, SkpD, RunxB, ADD1, snoRNA:Me18S-A1576, fsd, mir-133, AstC, CG45085, mRpL11, ND-B15, CG43135, Hey, CG7550, GM130, CG1910,
RpS15Ab, Cisd2, Vps45, Ctns, CG4041, srp, RhoGAP15B, CG4301, CG7202, polybromo, EndoA, wrm2, CG1628, CG14852, eIF4G1, gbb, CG4741, Usf, pkaap, CG10512, CG10077, Icmt, Mcr, CG32017, CG34054,
beta4GalNAcTA, tank, neur, CG17681, mRpL1, Prosalpha5, CR18275, CG33234, Prosbeta5, Pof, Fer3, ATPsynCF6, CG10628, Cpr60D, tej, asRNA:CR44989, JMJD6, CG12129, RpS14a, lncRNA:CR44721, CG2921, DCP2, Hers, dtn, Dpy-30L1,
lncRNA:CR43765, Snx16, Dis3, Hsc70-3, CG12730, Sfxn2, Ino80, PDZ-GEF, Hip1, snoRNA:U3:54Aa, MED21, lncRNA:CR44190, TMEM216, wrm1, CG15706, Glg1, CG6695, CG15649, CG16711, Jra, CG5412, Gnf1, Ccdc85, Smg5, asRNA:CR44029,
RpS10b, pgc, CG14411, Remo, garz, Dhc16F, CG8187, spd-2, NELF-B, TfIIA-S, Exn, CG3815, Ndg, CG34313, asRNA:CR44169, Klp64D, CG33965, CG13056, CG42814, Ing5, IntS6, mRpS30, CG13192, Gr66a, CG33309,
CG44249, Pex5, Zip89B, RpS8, BicD, CG30377, CG9727, CG4404, asRNA:CR45891, CG7920, Cyt-b5, lovit, DCTN3-p24, CG32537, CG14883, lncRNA:CR46087, lncRNA:CR44679, lig, CG9988, COX7C, CG10165, pdgy, asRNA:CR44992, CG6180, Acsl,
Arts, CCT3, CG5676, CG8230, Trissin, CG13029, CR45315, l(3)87Df, Der-2, IM18, CG5131, CG9667, SCOT, Cyp49a1, kermit, Tsp2A, mRpL46, mtrm, pim, lncRNA:CR45981, Graf, ND-SGDH, CG42554, D12, CG5757,
chico, CG6999, Spn27A, PPP4R2r, lncRNA:CR44833, DCTN6-p27, Arms, CG6961, CG9945, Iris, CG12607, LRP1, SCaMC, MAPk-Ak2, CG2993, Orc6, Ts, pasi2, bocks, lncRNA:CR44754, CG9663, CG6788, Cht7, tyf, CG3982,
CG32022, Met, mrj, mld, asRNA:CR45600, Pif1B, RpS30, chas, Tbc1d15-17, CG17490, pk, CG8950, CG14671, epsilonCOP, CheA84a, Adar, Cyp4e2, Abp1, lncRNA:CR44516, numb, CG30503, CG13216, ben, CG10561, pic
